Gene set: cryptococcus
Species: Homo sapiens
Database: Harmonizome dataset GeneRIF Biological Term Annotations
Set type: biological term
Association: gene-biological term associations from literature-supported statements describing functions of genes
Measurement: association by literature curation

Genes (8):
ARRB2, FCGR2B, IL13, NLRP3, PLG, RAC1, SGMS1, TNF
